Compound: PD086219
Species: Homo sapiens
Database: Probes & Drugs

Targets (18):
- CHRM1 (cholinergic receptor muscarinic 1): biochemical pActivity 6.3
- HRH1 (histamine receptor H1): biochemical pActivity 8.22
- HTR2A (5-hydroxytryptamine receptor 2A): biochemical pActivity 7.75
- HTR2B (5-hydroxytryptamine receptor 2B): biochemical pActivity 7.75
- HTR2C (5-hydroxytryptamine receptor 2C): biochemical pActivity 7.75
- DRD1 (dopamine receptor D1): biochemical pActivity 7.18
- ADRA1D (adrenoceptor alpha 1D): biochemical pActivity 7.92
- ADRA2A (adrenoceptor alpha 2A): biochemical pActivity 6.11
- CHRM2 (cholinergic receptor muscarinic 2): biochemical pActivity 6.3
- ADRA2B (adrenoceptor alpha 2B): biochemical pActivity 6.11
- CHRM3 (cholinergic receptor muscarinic 3): biochemical pActivity 6.3
- KCNH2 (potassium voltage-gated channel subfamily H member 2): cellular pActivity 4.94
- DRD2 (dopamine receptor D2): biochemical pActivity 7.66
- ADRA2C (adrenoceptor alpha 2C): biochemical pActivity 6.11
- ADRA1A (adrenoceptor alpha 1A): biochemical pActivity 7.92
- CHRM4 (cholinergic receptor muscarinic 4): biochemical pActivity 6.3
- ADRA1B (adrenoceptor alpha 1B): biochemical pActivity 7.92
- CHRM5 (cholinergic receptor muscarinic 5): biochemical pActivity 6.3
